Organism: Rattus norvegicus
Source: Gene Ontology annotations
Aspect: biological process
Evidence codes: IBA biological aspect of ancestor; IEA electronic annotation; ISO sequence orthology; ISS sequence or structural similarity

Genes annotated directly (3):
- Rnf4 (ring finger protein 4): involved in, ISS; ISO
- Senp6 (SUMO specific peptidase 6): involved in, IBA; IEA; ISO
- Trappc12 (trafficking protein particle complex subunit 12): involved in, IEA; ISO

GO term: regulation of kinetochore assembly
Any process that modulates the rate, frequency, or extent of kinetochore assembly, the aggregation, arrangement and bonding together of a set of components to form the kinetochore, a multisubunit complex that is located at the centromeric region of DNA and provides an attachment point for the spindle microtubules.
Identifier: GO:0090234
Parent terms: is a regulation of chromosome organization; is a regulation of protein-containing complex assembly; is a regulation of organelle assembly
Regulates: regulates kinetochore assembly
